positive regulation of telomere maintenance via telomerase
Macaca mulatta, Gene Ontology annotations

Any process that activates or increases the frequency, rate or extent of the addition of telomeric repeats by telomerase.

Identifier: GO:0032212
Synonyms: up regulation of telomere maintenance via telomerase activity; up-regulation of telomere maintenance via telomerase activity; upregulation of telomere maintenance via telomerase activity
Parent terms: is a regulation of telomere maintenance via telomerase; is a positive regulation of telomere maintenance via telomere lengthening; is a positive regulation of DNA biosynthetic process
Regulates: positively regulates telomere maintenance via telomerase
Aspect: biological process
Evidence codes: IEA electronic annotation

Genes annotated directly: involved in, IEA (9):
ATM CCT2 CCT7 FBXO4 HNRNPA1 PARN POT1 TNKS TNKS2
